Organism: Homo sapiens
Source: Harmonizome dataset DisGeNET Gene-Disease Associations
Set type: disease
Association: gene-disease associations curated from genetic association studies
Measurement: genetic association by data aggregation from genome-wide association and other genetic association studies

Genes (192):
NOTCH1 HOXB3 PLXNA2 H4C16 DNAJB8 FOXM1 TRAF6 FGF5 DNAJB1 EZR CXCR4 GSTM1 ABCG2 CXCL8 SERPINE1 REN TGFB1 CAV1 KLF4 RMDN3 PLG H4C11 F3 TP53 RAC1
LGALS1 CTNNB1 NELL1 RNF19A KLF12 CRP IFNB1 H4C5 SMAD2 NFATC3 BMI1 SDC1 PTK2B SMN1 KIT PAG1 AGBL2 DNMT1 TWIST1 PCBP4 SLC3A2 ZEB1 SYBU OPN1LW DYNC2H1
PIK3CG LOC102724023 MAPK8 MAPK14 AIMP2 WIPF1 PTGS2 MT-CO2 H4C9 PECAM1 ALDH1A1 EPCAM SLC16A1 PRDX2 H4C6 YAP1 LAMC2 OSMR ADAM17 DNMT3A CFH ITK SLC12A3 AR CDK2
PROM1 TBPL1 AKT2 TLR3 HDAC1 MMP11 CBX7 MAPK9 PTEN GRAP2 WDR48 RMDN2 MAPK3 RUNX3 OSM MAP2K7 PINX1 HSF1 AKT1 H4C3 FN1 PLAT AURKA GSK3B H4C12
CD44 NMU PIK3CA BECN1 FBRS VIM BNIP3L PTPRB PCGF2 DAB2 MAPK1 TGM2 SOX2 NRP1 RAD51AP1 GLI1 LGR5 ERBB2 POU5F1 CDH5 CREBBP CLDN2 HSPA4 IL6 SOX9
H4C15 EGR3 ADM SMN2 TRAP1 EZH2 POLDIP2 SRF DCLK1 HDAC2 GATD3 SLC7A5 FSD1L KAT7 TEAD1 JAG1 APC CD24 PIK3CD SPC25 BAX KIF15 CSF2 TNF STRAP
DUSP5 HMGB1 BMP7 CRK RMDN1 H4C2 ALCAM MBD2 EIF4E H4C14 SLC22A3 BMP2 HDAC7 CBX5 VEGFA FBXO8 H4C1 DDX3X CXCL12 ATG7 FBXW7 HES1 ACKR3 FSD1 NES
PIK3CB ARMS2 H4C4 SOX15 CD109 ORAI1 NR3C2 STAT3 ADAM12 AHSA1 H4C8 H4C13 ABCB6 LOX SHISA3 EGFR TERF2

Gene list: Central Serous Chorioretinopathy
Link: https://www.disgenet.org/browser/0/1/0/C0730328
